response to other organism
Xenopus tropicalis, Gene Ontology annotations

Any process that results in a change in state or activity of a cell or an organism (in terms of movement, secretion, enzyme production, gene expression, etc.) as a result of a stimulus from another living organism.

Identifier: GO:0051707
Parent terms: is a response to external biotic stimulus; is a biological process involved in interspecies interaction between organisms
Child terms with annotated genes: response to protozoan (1); response to virus (149); response to bacterium (69); response to fungus (1); defense response to other organism (239); detection of other organism (3)
Aspect: biological process
Further genes annotated only to more specific terms: 302
Evidence codes: IEA electronic annotation

Genes annotated directly: acts upstream of or within, IEA (10):
- ifit1b (interferon induced protein with tetratricopeptide repeats 1B)
- ifit5 (interferon induced protein with tetratricopeptide repeats 5)
- ifit5 (provisional) (interferon induced protein with tetratricopeptide repeats 5 (provisional))
- ikbke (inhibitor of nuclear factor kappa B kinase subunit epsilon)
- LOC100486337 (interferon-induced protein with tetratricopeptide repeats 5-like)
- LOC100486954 (interferon-induced protein with tetratricopeptide repeats 5)
- LOC100487106 (interferon-induced protein with tetratricopeptide repeats 5-like)
- LOC101735168 (interferon-induced protein with tetratricopeptide repeats 5)
- ptx3 (pentraxin 3)
- tbk1 (TANK binding kinase 1)
